Set: ovulation cycle process
Species: Homo sapiens
Database: Harmonizome dataset GO Biological Process Annotations 2015
Description: A process involved in the sexual cycle seen in females, often with physiologic changes in the endometrium that recur at regular intervals during the reproductive years. (Gene Ontology, GO_0022602)
Link: http://amigo.geneontology.org/amigo/term/GO:0022602
Set type: biological process

Genes (75):
- NOS3 (nitric oxide synthase 3)
- SLIT3 (slit guidance ligand 3)
- MAP2K6 (mitogen-activated protein kinase kinase 6)
- ARRB2 (arrestin beta 2)
- TGFB2 (transforming growth factor beta 2)
- KIT (KIT proto-oncogene, receptor tyrosine kinase)
- BMPR1B (bone morphogenetic protein receptor type 1B)
- MSTN (myostatin)
- AFP (alpha fetoprotein)
- CEBPB (CCAAT enhancer binding protein beta)
- STAT5A (signal transducer and activator of transcription 5A)
- AMH (anti-Mullerian hormone)
- LHCGR (luteinizing hormone/choriogonadotropin receptor)
- NPY5R (neuropeptide Y receptor Y5)
- SOD1 (superoxide dismutase 1)
- ADCYAP1 (adenylate cyclase activating polypeptide 1)
- SGPL1 (sphingosine-1-phosphate lyase 1)
- ICAM1 (intercellular adhesion molecule 1)
- FOXO3 (forkhead box O3)
- UBE3A (ubiquitin protein ligase E3A)
- FOXC1 (forkhead box C1)
- LEP (leptin)
- SOHLH1 (spermatogenesis and oogenesis specific basic helix-loop-helix 1)
- KDR (kinase insert domain receptor)
- MMP14 (matrix metallopeptidase 14)
- SPO11 (SPO11 initiator of meiotic double strand breaks)
- SIRT1 (sirtuin 1)
- FSHB (follicle stimulating hormone subunit beta)
- TAF4 (TATA-box binding protein associated factor 4)
- FZD4 (frizzled class receptor 4)
- ROBO2 (roundabout guidance receptor 2)
- BAX (BCL2 associated X, apoptosis regulator)
- EREG (epiregulin)
- VEGFA (vascular endothelial growth factor A)
- FOXL2 (forkhead box L2)
- ADAMTS1 (ADAM metallopeptidase with thrombospondin type 1 motif 1)
- AGT (angiotensinogen)
- ESR1 (estrogen receptor 1)
- ANG (angiogenin)
- EIF2B4 (eukaryotic translation initiation factor 2B subunit delta)
- TGFB3 (transforming growth factor beta 3)
- INHBA (inhibin subunit beta A)
- KMT2B (lysine methyltransferase 2B)
- IMMP2L (inner mitochondrial membrane peptidase subunit 2)
- DMRTA1 (DMRT like family A1)
- GPR149 (G protein-coupled receptor 149)
- FSHR (follicle stimulating hormone receptor)
- EIF2B2 (eukaryotic translation initiation factor 2B subunit beta)
- MMP19 (matrix metallopeptidase 19)
- PLEKHA1 (pleckstrin homology domain containing A1)
- VGF (VGF nerve growth factor inducible)
- FANCG (FA complementation group G)
- STAT5B (signal transducer and activator of transcription 5B)
- PGR (progesterone receptor)
- NOBOX (NOBOX oogenesis homeobox)
- BMP15 (bone morphogenetic protein 15)
- EIF2B5 (eukaryotic translation initiation factor 2B subunit epsilon)
- MSH4 (mutS homolog 4)
- FANCF (FA complementation group F)
- ESR2 (estrogen receptor 2)
- INHA (inhibin subunit alpha)
- NRIP1 (nuclear receptor interacting protein 1)
- CASP2 (caspase 2)
- BCL2L1 (BCL2 like 1)
- LFNG (LFNG O-fucosylpeptide 3-beta-N-acetylglucosaminyltransferase)
- STRA8 (stimulated by retinoic acid 8)
- NR5A1 (nuclear receptor subfamily 5 group A member 1)
- CMPK1 (cytidine/uridine monophosphate kinase 1)
- CTNNA1 (catenin alpha 1)
- SLIT2 (slit guidance ligand 2)
- DMC1 (DNA meiotic recombinase 1)
- INHBB (inhibin subunit beta B)
- BCL2 (BCL2 apoptosis regulator)
- PCYT1B (phosphate cytidylyltransferase 1B, choline)
- PDGFRA (platelet derived growth factor receptor alpha)
